Organism: Homo sapiens
Source: Enrichr library Rare Diseases AutoRIF ARCHS4 Predictions
Set type: genes associated with a disease
Resource: https://amp.pharm.mssm.edu/geneshot/

Genes (200):
TIMM13, UQCR10, CISD1, PET100, TRAPPC2L, PARL, PAM16, COX7A2, COA3, C19orf53, NDUFB4, TMEM14A, PPIH, TIMM8B, TXN, NDUFS5, RAN, MICOS10, TMEM208, PARK7, SSR4, ATP5PF, HSF2BP, COX5B, MRPL21,
COX17, MRPL27, RPLP1, SF3B6, C11orf98, ENY2, SPCS1, COX6B1, NDUFC1, RPL35, GMNN, PSMB6, ANAPC15, COX14, RIIAD1, LSM7, EEF1E1, NDUFB3, LSM2, PLAC8, CYSTM1, ROMO1, THYN1, NDUFA11, EIF3K,
UQCR11, COX8A, EXOSC8, DAD1, MIF, SDHB, SLIRP, TTR, FKBP2, ATP5MF, SSBP1, TXNDC17, NDUFA8, GABARAP, LAMTOR4, POLR2J, MRPS15, ATP5PB, SLC25A5, DPM3, NDUFA13, UBL5, NME1, PEMT, PFDN1,
GTF2A2, PSMB1, HPF1, NDUFS6, TMEM14B, NDUFB8, ATP5PO, PCLAF, NDUFB2, NOP10, NHP2, HINT1, SCT, BLOC1S1, COA4, ELOB, SRP14, NDUFB6, TIMM10, PCSK2, RNASEK, RPL26L1, TMEM60, NDUFS8, UQCRH,
SEC61B, SF3B5, MRPL20, OOEP, LSM3, PSMB5, TOMM22, TOMM6, POLR2I, UQCC2, RPA3, MRPL51, UQCC5, SNRPD2, MRPL36, PSMA4, TM4SF4, MRPL52, DPY30, SLBP, ATP5MC1, PDCD5, COX16, CIAO2A, ATP6V1F,
ATP5F1E, ANAPC11, BANF1, SEM1, VPS29, ATP5MG, SNRNP25, MND1, UQCRQ, APRT, POLR2F, MRPL13, GGCT, POLR2G, TOMM5, EBLN1, TMEM258, BCL2L10, COX6A1, SNRPG, NDUFA2, TRMT112, COX5A, NUDT1, STRA13,
CKS1B, ATP5ME, CHGB, UQCC3, RPL36, PLD4, CENPM, MRPL11, RPS13, NDUFA6, NAA20, BEX3, COMMD1, UBE2T, NDUFAB1, TMA7, AIMP2, MRPL33, COX7B, CHCHD1, SNRPF, PSMA2, PCNA, COXFA4, ATP5MJ,
GCG, MRPL57, RBX1, COX6C, LSM6, NDUFB11, NDUFA1, MRPL14, NDUFA12, EZHIP, ATP5MC2, ATP5F1C, SNRPD3, PHPT1, SNRPC, POMP, SCG5, KPNA7, DGUOK, LAGE3, SIVA1, FAU, DBI, SERF2, SNU13

Set: Marfanoid mental retardation syndrome autosomal
